Human papillomavirus type 60 transforming protein E6 (gene: E6)
Homo sapiens, Enrichr library Virus-Host PPI P-HIPSTer 2020

Set type: human proteins that interact, or are predicted to interact, with a virus or viral protein
Resource: http://phipster.org/

Genes (13):
GRB2, STAT1, ARHGEF4, YWHAG, YWHAQ, BAG3, YWHAB, SFN, YWHAE, YWHAZ, SRC, YWHAH, STAT3
